Transcription factor: ZNF404 (zinc finger protein 404)
Species: Homo sapiens
Database: ChEA3 tissue library, lung
Content: genes co-expressed with the factor in samples of this tissue

Co-expressed genes (300):
AC000095.12, RPL37P2, DNAJC1, RP11-84O12.2, RP3-455J7.3, RP4-654H19.2, TUBBP1, RPS7P14, SMIM12, HNRNPA3P12, RP11-613F7.1, NACAD, ARPC3P1, RP11-112N23.1, RP11-848P1.9, RP3-406A7.3, DNAJB7, HNRNPA3P4, YBX1P2, AC005154.7, NUCKS1P1, ACTBP6, AC110615.1, FAM74A4, CARNS1,
TRMT10A, BSND, CRIP2, ELP2, CTD-2319I12.10, DTWD2, RTN4, RPL7P13, PRRG1, DUXAP7, SRP72P2, KAT6A, AC105339.1, SPTB, GRIN3B, DNLZ, LHFPL5, TCEAL6, IL12RB1, OGFOD3, RHBDL2, GPR173, LACC1, ZNF223, ADAMTS7P4,
BEND6, COL9A1, JAGN1, ATRIP, ARFIP1, BASP1, BRF2, AC133965.1, RPL23, NINL, KPNA1, VDAC1P8, RARS1, HDIP1, CCNI, PEX11B, TMEM25, MSANTD1, RPS27A, CRYZ, RPS23P8, SMIM19, RP11-176H8.1, SNU13, PYGO1,
PHKG1, RAI14, PRPF4, RP11-290O12.1, UTP23, CREB3L1, UTP3, RP11-295P9.13, WDR5, MRPS21, GNPAT, RPL35P5, RP11-2I17.1, SF3B2, MRPL16, ARHGAP1, LENG9, GSTM4, FUT2BP, PHOX2A, CCNI2, LDLRAD2, LGALS3, EIF2S2P4, CTB-50L17.14,
LRRC37B, UVSSA, KANK3, UBA52, B3GAT2, ZNF836, CDC42EP5, ZMAT2, PLEKHH2, RPL31P11, RP11-548H18.2, ZFPL1, CARM1LP, COX7C, ZNF876P, PRXL2C, ZNF550, USP47, NPIPP1, MTA3, CHURC1-FNTB, HOXB2, NELFA, RDH5, RP11-341N2.5,
PGAM1, TRAF5, P3H4, RPS7P1, PARD6G, RP11-42I10.3, CRADD, RBBP4P6, CALU, MED18, UCHL1, RPUSD3, ZNF761, TRHDE, RP11-90H3.1, SMIM31, RP11-502F1.2, CPSF6, RPL31P12, FKTN, RPL34P31, TACO1, SLC35E1, PPATP1, TRAPPC2P3,
RP5-1004I9.2, PRRT3, RP11-406A20.5, NACC2, RBMY2CP, RBMY2DP, RP11-793L10.1, GNG5P1, IGHV1OR16-2, RP11-388E23.3, MTND4LP19, ZNF791, AC027124.3, DBR1, RP4-710L4.2, BTG4P1, RP5-824H1.1, NPAP1P2, RPS29P28, RP13-483F6.2, AC099799.1, RP11-421B23.2, CTA-125H2.3, GNG5P5, AC010086.5,
RP5-1021I20.7, RP11-1437A8.7, RP11-23E10.7, CYP3A137P, RP11-359P18.6, RP11-586K12.7, RP13-526J3.1, AC005042.1, AC006499.9, AC008622.1, AC008641.1, AC011380.1, AC012363.1, AC015818.6, AC016734.1, AC018902.1, AC022210.1, AC026449.1, AC055866.1, AC063956.1, AC063956.2, AC069499.1, AC073130.2, AC104581.1, AC105009.1,
AL049872.1, AL135842.1, AL138751.1, AL158839.1, AL356135.1, AP001888.1, CH17-184J24.2, CH17-184J24.3, CH17-184J24.4, CH17-220P3.1, CH17-220P3.2, CH17-220P3.3, CR759815.1, CR847794.1, GU182354.3, GU182354.5, GU182358.3, IGHD1-1, IGHD1-14, IGHD1-20, IGHD1-26, IGHD1-7, IGHD1OR15-1A, IGHD1OR15-1B, IGHD2-21,
IGHD4-11, IGHD4-17, IGHD4-23, IGHD4-4, IGHD4OR15-4A, IGHD4OR15-4B, IGHD5-12, IGHD5-18, IGHD5-24, IGHD5-5, IGHD5OR15-5A, IGHD5OR15-5B, IGHD6-13, IGHD6-19, IGHD6-25, IGHD6-6, IGHD7-27, IGHVIII-22-2, NMTRS-TGA3-1, RP1-66C13.2, RP11-1437A8.2, RP11-145M9.2, RP11-147B8.3, RP11-157B13.10, RP11-23E10.5,
RP11-324E6.8, RP11-453N3.7, RP11-467N20.8, RP11-468N14.8, RP6-166C19.17, RP6-166C19.18, RP6-166C19.20, RP6-166C19.23, TRBD1, TRDD1, TRDD2, TRDD3, TRIM60P10Y, WI2-1043J20.1, CH17-184J24.5, USP9YP24, KLC1, IGHD2OR15-2A, IGHD2OR15-2B, RP11-441G8.1, RP11-564H18.1, TSPY21P, MTCO1P56, TSPY16P, RP11-1236K1.11,
RP4-655C5.7, RP11-483E23.12, RP11-536P16.11, RP11-435I10.6, MTND4LP25, RP11-32B5.4, RP11-483E23.10, CTD-3216D2.4, CTD-2579N5.4, RP5-1014O16.9, AL162426.1, AC097463.2, IGLVVII-41-1, RP11-733D4.2, RP11-373F14.1, RP11-395E19.5, KRTAP20-4, RP11-1299A16.1, RP11-160K17.1, RP11-373F14.2, RP11-450H5.3, CTD-2651B20.5, RP1-66C13.1, PNPLA4P1, WI2-2221J1.1
